UBE2C (Homo sapiens): relations recorded in MSigDB transcription factor motif sets

UBE2C has its expression controlled by BACH1; CDX2; JUN; MYC; PAX2; PCBP1; SRF.